# hypertrophic cardiomyopathy 6

Organism: Saccharomyces cerevisiae S288C
Source: Alliance of Genome Resources disease annotations
Evidence codes: IEA electronic annotation

A familial hypertrophic cardiomyopathy that has material basis in heterozygous mutation in the gene encoding the gamma-2 regulatory subunit of AMP-activated protein kinase (PRKAG2).

Associated genes (1):
- SNF4 (AMP-activated serine/threonine-protein kinase regulatory subunit SNF4): implicated via orthology, IEA based on PRKAG2 (Hsa)

Identifier: DOID:0110312
Synonyms: CMH6; familial hypertrophic cardiomyopathy 6; PRKAG2-related cardiomyopathy
Parent terms: is a familial hypertrophic cardiomyopathy
